Organism: Homo sapiens
Source: miEAA, miRTarBase mature

microRNAs (38):
- hsa-let-7a-5p
- hsa-let-7b-5p
- hsa-miR-1262
- hsa-miR-1304-3p
- hsa-miR-140-3p
- hsa-miR-192-3p
- hsa-miR-192-5p
- hsa-miR-204-5p
- hsa-miR-215-5p
- hsa-miR-26b-5p
- hsa-miR-320a-3p
- hsa-miR-33a-3p
- hsa-miR-3662
- hsa-miR-3689d
- hsa-miR-3714
- hsa-miR-4297
- hsa-miR-451b
- hsa-miR-4695-3p
- hsa-miR-4701-3p
- hsa-miR-4727-5p
- hsa-miR-4772-3p
- hsa-miR-4776-3p
- hsa-miR-4782-3p
- hsa-miR-5001-3p
- hsa-miR-5187-3p
- hsa-miR-5189-3p
- hsa-miR-548an
- hsa-miR-5581-5p
- hsa-miR-635
- hsa-miR-6736-3p
- hsa-miR-6736-5p
- hsa-miR-6738-3p
- hsa-miR-6741-5p
- hsa-miR-6774-5p
- hsa-miR-6787-3p
- hsa-miR-6890-3p
- hsa-miR-8068
- hsa-miR-891b

microRNA set: USP14
